Organism: Homo sapiens
Source: Harmonizome dataset Phosphosite Textmining Biological Term Annotations
Set type: biological term
Association: protein-biological term associations by occurrence of biological term in abstracts of publications describing phosphosite on protein
Measurement: association by text-mining

Genes (119):
RYR2 SLC6A3 SIRT1 CHEK1 PRKAA1 BAD HDAC5 MYLK CTTN KCNA4 H2BC3 SRC BRSK2 RPS6KB1 ITGB1 KCNJ1 SMAD2 SHC1 TP53 CREM RARA PTPN1 MAPK1 GAP43 MAP2K1
ITPR1 TRPV1 GRB2 FOXO1 NEUROG1 H2AX MAPK14 MAP2K4 ESR1 PFKFB1 NCOR1 MAPK8 MAPT SGK1 MAPKAPK2 TRPC6 ESR2 PPP1R1B MAPK7 NOX5 BEX1 ADRB2 AKT1 GFPT1 PPP1R12A
IRF3 PRKG1 CHEK2 PELP1 P2RX3 CAMK2A PPP1R14A RET PRKDC VASP TH EGFR FPR1 APP SYN1 KCNMA1 SGK3 ADCY6 TBK1 GRIA1 PAK2 AURKA OPRK1 SGK2 STAT5A
GAB1 CALD1 MTOR AURKB NFKBIA CASR TRPV4 ARHGAP22 CACNA1C RAF1 CDKN1B STAT3 ASIC2 MYL12B RIMS1 GSK3A IRS1 PTK2 GRIN2B JUN POLR2A CACNA1B CREBBP NCOA2 GNAQ
HCN4 INSR NOS3 CREB1 ATM ATF2 PLCD1 GSK3B ETV1 OPRM1 FLT3 MDM2 NBN BLVRA MAP2K7 PLA2G4A NTRK2 PGR MAPK3

Set: potentiated
